Organism: Homo sapiens
Source: Harmonizome dataset GeneSigDB Published Gene Signatures
Set type: PubMedID
Association: gene-PubMedID associations by PubMedID of publication reporting gene signature
Measurement: association by data aggregation

Genes (25):
ITGAX, CLEC10A, CXCL10, CMPK2, IRGM, CISH, IFI44, PDGFA, ARG1, PTGIR, MRC1, IL12RB1, PTGS2, TFRC, FCGR1A, AIF1, KLF4, MMP12, GBP4, ID1, CDH1, FN1, CXCL9, FCGR2B, IL18BP

Gene list: 16479545-Table1
Study: PMID:16479545
Link: http://genesigdb.org/genesigdb/signaturedetail.jsp?signatureId=16479545-Table1
